# HCC38

Organism: Homo sapiens
Source: Harmonizome dataset COSMIC Cell Line Gene CNV Profiles
Set type: cell line
Association: gene-cell line associations by copy number variation of gene across cell lines
Measurement: copy number variation by microarray

High copy number (5):
MPDZ, HLA-DRB1, HLA-DRB6, HLA-DRB5, CFAP47

Low copy number (33):
- METTL15 (methyltransferase 15, mitochondrial 12S rRNA N4-cytidine)
- RSPH3 (radial spoke head 3)
- TAGAP (T cell activation RhoGTPase activating protein)
- FNDC1 (fibronectin type III domain containing 1)
- PHF20L1 (PHD finger protein 20 like 1)
- FRMPD1 (FERM and PDZ domain containing 1)
- ROBO2 (roundabout guidance receptor 2)
- ROBO1 (roundabout guidance receptor 1)
- FAM9C (family with sequence similarity 9 member C)
- ZFX (zinc finger protein X-linked)
- MAGEB10 (MAGE family member B10)
- SCARNA23 (small Cajal body-specific RNA 23)
- PCYT1B (phosphate cytidylyltransferase 1B, choline)
- POLA1 (DNA polymerase alpha 1, catalytic subunit)
- CNKSR2 (connector enhancer of kinase suppressor of Ras 2)
- CASK (calcium/calmodulin dependent serine protein kinase)
- MIR876 (microRNA 876)
- MIR873 (microRNA 873)
- IFNK (interferon kappa)
- C9orf72 (C9orf72-SMCR8 complex subunit)
- EQTN (equatorin)
- MOB3B (MOB kinase activator 3B)
- REXO6P (RNA exonuclease 6, pseudogene)
- LRRC19 (leucine rich repeat containing 19)
- TEK (TEK receptor tyrosine kinase)
- CAAP1 (caspase activity and apoptosis inhibitor 1)
- PLAA (phospholipase A2 activating protein)
- IFT74 (intraflagellar transport 74)
- LINGO2 (leucine rich repeat and Ig domain containing 2)
- LOC100506422
- TUSC1 (tumor suppressor candidate 1)
- IZUMO3 (IZUMO family member 3)
- ELAVL2 (ELAV like RNA binding protein 2)
